GO term: aldosterone metabolic process
Species: Homo sapiens
Database: Gene Ontology annotations
Description: The chemical reactions and pathways involving aldosterone, a corticosteroid hormone that is produced by the zona glomerulosa of the adrenal cortex and regulates salt (sodium and potassium) and water balance.
Identifier: GO:0032341
Synonyms: aldosterone metabolism
Parent terms: is a aldehyde metabolic process; is a C21-steroid hormone metabolic process; is a mineralocorticoid metabolic process; is a primary alcohol metabolic process; is a ketone metabolic process; is a olefinic compound metabolic process
Child terms with annotated genes: aldosterone biosynthetic process (3)
Aspect: biological process
Evidence codes: IEA electronic annotation

Genes annotated directly (1):
- EDNRB (endothelin receptor type B): involved in, IEA

Further genes annotated to more specific terms (3):
- CACNA1H (calcium voltage-gated channel subunit alpha1 H)
- CYP11B1 (cytochrome P450 family 11 subfamily B member 1)
- CYP11B2 (cytochrome P450 family 11 subfamily B member 2)
